# Vindesine Action Pathway

Organism: Mus musculus
Source: SMPDB, Enrichment Map gene sets
Note: members projected from human orthologs

Genes (9):
- Abcb1a (ATP-binding cassette, sub-family B member 1A)
- Abcc1 (ATP-binding cassette, sub-family C member 1)
- Abcc10 (ATP-binding cassette, sub-family C member 10)
- Abcc2 (ATP-binding cassette, sub-family C member 2)
- Abcc3 (ATP-binding cassette, sub-family C member 3)
- Cdkn1a (cyclin dependent kinase inhibitor 1A)
- Trp53 (transformation related protein 53)
- Tuba1b (tubulin, alpha 1B)
- Tubb1 (tubulin, beta 1 class VI)

Identifier: SMP0000438
